GO term: D-threo-aldose 1-dehydrogenase activity
Species: Bos taurus
Database: Gene Ontology annotations
Description: Catalysis of the reaction: a D-threo-aldose + NAD+ = a D-threo-aldono-1,5-lactone + NADH.
Identifier: GO:0047834
Parent terms: is a oxidoreductase activity, acting on the CH-OH group of donors, NAD or NADP as acceptor
Aspect: molecular function
Evidence codes: IEA electronic annotation; ISS sequence or structural similarity

Genes annotated directly (1):
- HSD17B14 (hydroxysteroid 17-beta dehydrogenase 14): enables, IEA; ISS
